Organism: Homo sapiens
Source: Alliance of Genome Resources disease annotations
Evidence codes: IAGP association of genotype and phenotype; IEA electronic annotation

Associated genes (1):
- GDF5 (growth differentiation factor 5): implicated, IAGP PMID:12121354; IAGP | implicated via orthology, IEA based on Gdf5 (Mmu)

Disease: fibular hypoplasia and complex brachydactyly
An acromesomelic dysplasia that is characterized by severe reduction or absence of the fibula and complex brachydactyly.
Identifier: DOID:0050790
Synonyms: acromesomelic dysplasia 2B; AMD2B; Du Pan syndrome
Parent terms: is a brachydactyly; is a autosomal recessive disease; is a acromesomelic dysplasia
